Organism: Homo sapiens
Source: ChEA3 tissue library, prostate
Content: genes co-expressed with the factor in samples of this tissue

Co-expressed genes (300):
ZNF382, SLC35E3, RPS6KA5, CA5A, ZNF506, KIR3DX1, LRRC57, ZNF445, CACNA1A, NIBAN3, ZNF793, ZNF431, C4orf36, FAM221A, ZNF554, C5AR2, FAM227A, HINFP, TTC7B, ZNF26, TAF8, RP11-10O17.1, SMAD2, SAG, ZNF891,
GABPB2, SLC27A5, CRYBB2P1, HERC2P5, GSG1, HELB, TEX9, ZNF8, TCAF2, HERC2P8, MCF2L2, ZFP14, AP4S1, KIAA1328, FCAR, ZC3H11D, SFT2D2, RP11-307A17.2, FAM241A, MIPOL1, TSPAN10, PCDHA4, ZNF347, ZNF713, ORC4,
RPAP2, TMEM45A, ZNF665, MTO1, ZNF483, ZNF850, C12orf76, CCDC122, DPY19L2P2, WDPCP, ZNF333, WHAMMP3, MORC4, KLRD1, KPNA5, OLA1P3, C2CD3, TOGARAM2, RAD51D, CYB5R5, PEX26, ZNF383, CATSPER2, TRIM72, CEP112,
ABCC9, LRCH3, LRMDA, ODF2L, AGO3, ACBD7, HYKK, KLHL6, ZNF37BP, WDR31, NEDD4, TRMT9B, PEAK1, CACNG8, FSIP2, RP5-1000K24.2, MAPKAPK5, KYNU, CHST12, CDKL5, SLC60A2, CATSPERG, ATP9B, FBXL20, SCAI,
MPV17L, P2RX5-TAX1BP3, PLEKHA5, ZNF268, GOLGA8R, BLOC1S6, HLA-DQA1, WTIP, ALG11, NOPCHAP1, ZNF519, SULT1B1, SLC4A8, RP11-111M22.2, ZNF774, ATP6V0A2, TCTN1, CCDC125, CCDC30, SLFN12L, ATM, CFAP54, TLCD2, ACOT11, ASB3,
DLEU1, NANOG, GPALPP1, DRC8, ZNF557, ZNF562, ZNF70, GTF2IRD2, ZNF280D, TSLIG3C, MDM4, ADAMTSL3, C15orf40, HTN1, DMAC2L, AL023806.1, ZNF556, ZBTB8B, KLHL33, SCAND2P, ZNF667, UGGT2, ZNF101, PAAF1, RILPL1,
OPHN1, ZNF611, DNAL1, RP11-153M7.3, ZNF670-ZNF695, ZNF493, AC073065.3, FRK, FAM228B, EYS, RP11-455G16.1, ANKS4B, PARP15, COL28A1, IRGQ, AL136097.1, C4BPB, ASTN2, ATXN3, ABRAXAS1, MTRFR, SHISA9, ZNF426, L2HGDH, TBC1D8B,
TMEM182, LINC02210, NRDE2, TMEM192, TMEM67, MBD5, ZNF470, CSPG4P12, ZNF549, AC073333.1, SLC14A2, KCNE4, ZSCAN30, IKZF3, TSSC2, ABCA6, ABCA9, HOOK3, SFI1, ORAI2, TCF23, ITK, RABGAP1L, PTGES3L, RILPL2,
USP49, ZDHHC15, EXOSC6, CTD-2245F17.3, ATP10B, TRIM73, INTU, HERC2P9, SSTR2, REL, INO80C, SLC24A4, PIGL, SLC7A14, B4GALNT2, STK33, CLN5, AP1M1, HYPK, MED9, ZKSCAN3, HCAR1, NBPF9, KIAA2012, SLC25A16,
ZNF674, OR7E94P, FGF13, RP11-286N22.8, POU5F2, BCAS3, GYG2P1, DDHD1, RP11-308D16.2, SCART1, CDH8, METTL21A, MSH5, C8orf34, EFHC1, LTO1, CLEC16A, TMEM266, EP400P1, CFLAR, CAPS2, RNF125, ZNF37A, ZNF264, ZNF527,
ZNF471, ZNF829, LA16C-431H6.6, ZNF169, REV3L, TPH2, TMEM116, ZNF546, DAPK2, CYSLTR1, XKR9, ZNF587, DCDC1, PGM5P2, BCAS4, GPR82, SSBP2, ZNF283, KIF6, TMEM212, SHC4, ARL17B, CD226, ACSF3, VPS53,
RP11-551L14.4, MYO15A, ZSCAN5A, MGAT4C, RP11-47I22.4, CEP43, IFT81, ZNF621, ASPA, CTD-2554C21.2, ZC3H12D, GLIPR1L2, SPEF2, TYW5, ERVW-1, SLC9A4, EFCAB6, ZNF766, SBF2, GADL1, UBAP1L, MAGI2, PDE6A, ZNF844, ZBTB8A

Transcription factor: ZBTB25 (zinc finger and BTB domain containing 25)
